Disease: Immunologic Deficiency Syndromes
Species: Homo sapiens
Database: Comparative Toxicogenomics Database
Identifier: MESH:D007153

Marker or mechanism genes (17):
- CACNA1C (calcium voltage-gated channel subunit alpha1 C): PMID 15454078
- CFH (complement factor H): PMID 14978182
- CD36 (CD36 molecule (CD36 blood group)): PMID 15690042
- CD3E (CD3 epsilon subunit of T-cell receptor complex): PMID 8490660
- C4A (complement C4A (Chido/Rodgers blood group)): PMID 8473511
- ZAP70 (zeta chain of T cell receptor associated protein kinase 70): PMID 17767948
- FCN3 (ficolin 3): PMID 19535802
- C3 (complement C3): PMID 1350678
- C1QB (complement C1q B chain): PMID 2894352
- C9 (complement C9): PMID 11359403, 9570574
- C8A (complement C8 alpha chain): PMID 9759902
- CFD (complement factor D): PMID 11457876, 16527897
- EPG5 (ectopic P-granules 5 autophagy tethering factor): PMID 23222957
- C8B (complement C8 beta chain): PMID 8098723
- DNMT3B (DNA methyltransferase 3 beta): PMID 17908720
- LEPR (leptin receptor): PMID 17229951
- C5 (complement C5): PMID 7730648
